Regulator: mmu-miR-370-3p
Species: Mus musculus
Database: RegNetwork

Targets (468):
1110038F14Rik, 4933430I17Rik, 9130221H12Rik, A630012P03Rik, Aak1, Abr, Ackr2, Acp7, Adam19, Adgrl2, Adgrl3, Adora1, Agbl5, Ahcyl1, AI118078, AI597468, AI661453, Akap4, Aktip, Aldh1a2, Alpl, Amer1, Ang, Ank3, Ankrd40,
Ankrd63, Anks1b, Anp32e, Antxr1, Ap3b1, Ap3m1, Apbb1, Aqp4, Arcn1, Arf3, Arhgap26, Arhgef12, Arid4b, Asic1, Asic4, Atxn1, Atxn2l, Atxn7l3, Axin1, Azin2, B3gnt8, Bach2, Baiap3, Banf1, Barhl2,
Baz2a, BC018242, BC055111, BC089491, Bcan, Bckdk, Bdnf, Best1, Bfsp2, Bmf, Btg1, C2cd2l, Cacnb3, Capn13, Cask, Casq2, Cavin1, Cbx1, Ccdc157, Ccl21a, Ccl21c, Ccnj, Cct6b, Cd3g, Cd40,
Cdc16, Cdc42se1, Cdc6, Cdk16, Celf4, Cep112, Chd2, Chst15, Chtf8, Clec16a, Clpb, Cntfr, Cntln, Cntnap1, Cog4, Col23a1, Colgalt1, Coxfa4, Cpd, Cpt1b, Cpt1c, Crtc3, Cs, Ctbp2, Ctsf,
Cyb5b, Cyb5r3, Cyp27b1, Cyp4f14, Cyth1, Cyth4, Dad1, Dclre1a, Dclre1b, Dcp1a, Ddx3x, Ddx3y, Def6, Dffa, Dhx35, Dnase2a, Dnd1, Dnmt3a, Dnmt3b, Dock4, Dok4, Dpp3, Dusp13, Eda, Edc4,
Edn1, Edn2, Eef2kmt, Eeig1, Efnb3, Emg1, Endov, Enpp5, Epb41l4b, Esam, Etv3, Eya1, Fam114a2, Fam163a, Fam168b, Fam76b, Fam78b, Fanca, Fbln5, Fbrs, Fbxl20, Fbxo46, Fcnaos, Fetub, Fgf6,
Fgf7, Fkbp8, Fmn1, Fosb, Foxp3, Foxp4, Frk, Gabarap, Galnt10, Galnt14, Gap43, Gdap1l1, Gga1, Gimap4, Git2, Glis3, Gm10824, Gnl1, Gpr62, Gpt, Gripap1, Gss, Gtf3c1, Gucd1, H13,
Haus5, Hif3a, Hnrnpa1, Hnrnpa3, Hnrnpab, Hoatz, Hoxb6, Hoxd4, Hspa12a, Hspg2, Igf2bp1, Igfbp6, Ihh, Il13ra2, Il3, Il6st, Ilf3, Ilrun, Ing3, Inhbe, Ino80, Itga9, Itgb1bp2, Itsn1, Jph4,
Kcmf1, Kcne5, Kcnj11, Kctd21, Kctd6, Kdm1b, Kdm4a, Kifc2, Klc2, Klf12, Klhdc10, Klrc2, Kmt2a, Kmt5c, Krt24, Krt79, Lag3, Lamc1, Lats2, Lbp, Lefty2, Lepr, Lin28a, Lrp8, Lrrc27,
Lrrc58, Lypd4, Lyzl1, M1ap, Macf1, Magi2, Mansc1, Map2k3, Map2k5, Map2k7, Map3k12, Map3k8, Mapre1, Marcks, Med29, Mindy4, Mix23, Mks1, Mlec, Mmp10, Mnat1, Mtif3, Mycl, Mylk2, N4bp2l1,
Naa15, Naa40, Nars1, Ncdn, Ncoa1, Ncoa5, Nedd4l, Nek9, Neurod2, Nf1, Nfatc3, Nfia, Ngef, Nhsl1, Ninl, Nlgn2, Nod1, Nr1i3, Nr2c2ap, Ntrk1, Oprd1, Orc5, Otx1, P4ha1, Pacs1,
Pakap, Parvb, Patj, Pcdh10, Pcdhga1, Pcdhga11, Pcdhga12, Pcdhga3, Pcdhga8, Pcdhga9, Pcdhgb6, Pcdhgc3, Pcdhgc4, Pcdhgc5, Pcnx1, Pdap1, Pdzd2, Pear1, Pex11b, Phc2, Phf20, Pigu, Pitpnm1, Plaur, Plch2,
Plcl2, Plekho2, Plp1, Plxna4, Pml, Pold4, Pomt2, Ppm1b, Ppp1r12c, Ppp1r3f, Prcc, Prrc2b, Prrx1, Psd2, Ptpn14, Pycr1, Pygm, Qki, Rab24, Rab3a, Rab5b, Rab6b, Rad54l2, Ralgps2, Ranbp3,
Rap1gds1, Rapgef1, Rasgef1c, Rasl10b, Rc3h2, Rcn2, Rell2, Rfx7, Rgp1, Rgs14, Rgs3, Rimbp3, Rnf185, Rnf215, Rnf44, Rps6kc1, Rsf1, Rtn2, Runx1, Runx1t1, S100a13, Scn8a, Scyl1, Sec31b, Sema3a,
Senp5, Serinc4, Sertad4, Sez6, Sfi1, Sgsm2, She, Sipa1l2, Sis, Slamf6, Slc16a12, Slc24a2, Slc25a14, Slc38a3, Slc39a9, Slc4a4, Slc9a1, Smad1, Smarca4, Smarcd1, Smg7, Smoc1, Snf8, Snx16, Sorbs2,
Sort1, Sostdc1, Sox12, Spata3, Speer4a1, Spryd3, Sptssb, Spty2d1, Srrm4, Srsf11, Srsf6, Ssrp1, St3gal3, St3gal4, Stap1, Stat4, Stmn4, Strip2, Stx1b, Sugp2, Susd4, Sybu, Tada1, Taf1, Tango6,
Taok1, Tcea3, Tcf23, Tcim, Tdg, Tedc1, Tesk1, Tet3, Tgfbr2, Tgm3, Thada, Thpo, Tjp1, Tm9sf4, Tmco4, Tmem127, Tmem143, Tmem229b, Tmem72, Tmem86a, Tmub2, Tnfrsf25, Tnrc6c, Tppp3, Traf4,
Traip, Trim33, Trim44, Trim66, Trit1, Trp53inp1, Trp53inp2, Trpv2, Ttc22, Ttc39a, Ttpal, Tub, Tyw1, Ubap2l, Ube2l3, Ubtd1, Ucp3, Usp3, Usp39, Vac14, Vdac2, Vsig8, Vstm2b, Wdr72, Wnk1,
Wnt10b, Xdh, Xpnpep3, Ylpm1, Zbtb39, Zbtb40, Zc3h18, Zc3h7b, Zcchc14, Zdhhc5, Zfand3, Zfp148, Zfp219, Zfp593, Zfp64, Zmynd11, Znfx1, Zpr1
